GOBP_NEGATIVE_REGULATION_OF_RESPONSE_TO_NUTRIENT_LEVELS
Homo sapiens, MSigDB 2026.2.Hs, GO biological process

negative regulation of response to nutrient levels

Exact source: GO:0032108

Members (17):
- ADCY3 (adenylate cyclase 3)
- GFRAL (GDNF family receptor alpha like)
- BBS4 (Bardet-Biedl syndrome 4)
- MC4R (melanocortin 4 receptor)
- LEP (leptin)
- NPFF (neuropeptide FF-amide peptide precursor)
- SPX (spexin hormone)
- MKKS (MKKS centrosomal shuttling protein)
- GDF15 (growth differentiation factor 15)
- PPARA (peroxisome proliferator activated receptor alpha)
- POMC (proopiomelanocortin)
- UCN (urocortin)
- BBS2 (Bardet-Biedl syndrome 2)
- GPR45 (G protein-coupled receptor 45)
- NENF (neudesin neurotrophic factor)
- CARTPT (CART prepropeptide)
- GHSR (growth hormone secretagogue receptor)
